# 19120899-Table2a

Organism: Homo sapiens
Source: Harmonizome dataset GeneSigDB Published Gene Signatures
Set type: PubMedID
Association: gene-PubMedID associations by PubMedID of publication reporting gene signature
Measurement: association by data aggregation

Genes (8):
- BDNF (brain derived neurotrophic factor)
- CREB3L4 (cAMP responsive element binding protein 3 like 4)
- CSK (C-terminal Src kinase)
- EBF3 (EBF transcription factor 3)
- JAK1 (Janus kinase 1)
- KMO (kynurenine 3-monooxygenase)
- MME (membrane metalloendopeptidase)
- ST3GAL6 (ST3 beta-galactoside alpha-2,3-sialyltransferase 6)

Study: PMID:19120899
Link: http://genesigdb.org/genesigdb/signaturedetail.jsp?signatureId=19120899-Table2a
